# Acromelic frontonasal dysplasia

Organism: Homo sapiens
Source: Orphanet rare diseases and associated genes

A rare frontonasal dysplasia characterized by distinct craniofacial (large fontanelle, hypertelorism, bifid nasal tip, nasal clefting, brachycephaly, median cleft face, carp-shaped mouth), brain (interhemispheric lipoma, agenesis of the corpus callosum), and limb (tibial hypoplasia/aplasia, club foot, symmetric preaxial polydactyly of the feet and bilateral clubbed and thickened nails of halluces) malformations as well as intellectual disability. Other manifestations sometimes reported include absent olfactory bulbs, hypopituitarism and cryptorchidism.

Associated genes (1):
- ZSWIM6 (zinc finger SWIM-type containing 6): disease-causing germline mutation(s), PMID:25105228

Identifier: ORPHA:1827
Parent terms: is a Frontonasal dysplasia; is a Acrofacial dysostosis; is a Multiple congenital anomalies/dysmorphic syndrome-intellectual disability; is a Genetic multiple congenital anomalies/dysmorphic syndrome-intellectual disability
